Organism: Mus musculus
Source: miEAA, miRWalk Pathways mature

microRNAs (4):
- mmu-let-7b-5p
- mmu-miR-301b-3p
- mmu-miR-136-5p
- mmu-miR-122-5p

microRNA set: mmu00830 Retinol metabolism
